RSL24D1 (Homo sapiens): relations recorded in curated interaction databases

RSL24D1 interacts with ABT1 (BioGRID) [PMID 33961781]; ADARB1 (BioGRID) [PMID 33961781]; CAND1 (IntAct/BioGRID) [PMID 21145461]; CDC23 (IntAct/BioGRID) [PMID 25416956]; CNBP (IntAct/BioGRID) [PMID 28514442, 33961781]; CPNE4 (IntAct/BioGRID) [PMID 28514442]; DGCR8 (BioGRID) [PMID 33961781]; DNMT3L (IntAct/BioGRID/HPRD) [PMID 16189514, 25416956, 32296183]; DOT1L (BioGRID) [PMID 35850772]; ELAVL1 (BioGRID) [PMID 19322201]; ESR2 (BioGRID) [PMID 29509190]; EWSR1 (BioGRID) [PMID 24999758]; FAM9B (IntAct/BioGRID) [PMID 25416956]; FBL (BioGRID) [PMID 26344197]; FBXO7 (BioGRID) [PMID 27503909]; FGF3 (IntAct/BioGRID) [PMID 28514442]; FGFBP1 (BioGRID) [PMID 33961781]; FOXA1 (BioGRID) [PMID 27926873]; H1-1 (BioGRID) [PMID 33961781]; H1-4 (BioGRID) [PMID 33961781]; H1-7 (BioGRID) [PMID 33961781]; H2AC11 (BioGRID) [PMID 33961781]; H2AC13 (BioGRID) [PMID 33961781]; H2AC15 (BioGRID) [PMID 33961781]; H2AC16 (BioGRID) [PMID 33961781].
RSL24D1 interacts with H2AC17 (BioGRID) [PMID 33961781]; H4C1 (BioGRID) [PMID 30804502]; H4C11 (BioGRID) [PMID 30804502]; H4C12 (BioGRID) [PMID 30804502]; H4C13 (BioGRID) [PMID 30804502]; H4C14 (BioGRID) [PMID 30804502]; H4C15 (BioGRID) [PMID 30804502]; H4C16 (BioGRID) [PMID 30804502]; H4C2 (BioGRID) [PMID 30804502]; H4C3 (BioGRID) [PMID 30804502]; H4C4 (BioGRID) [PMID 30804502]; H4C5 (BioGRID) [PMID 30804502]; H4C6 (BioGRID) [PMID 30804502]; H4C8 (BioGRID) [PMID 30804502]; H4C9 (BioGRID) [PMID 30804502]; HNF4A (BIND) [PMID 14988562]; IFI16 (BioGRID) [PMID 25693804]; IL17B (BioGRID) [PMID 33961781]; KIF14 (BioGRID) [PMID 31586073]; KRR1 (BioGRID) [PMID 33961781]; LIN28A (BioGRID) [PMID 33961781]; LMNB1 (BioGRID) [PMID 35271311]; LSM8 (HPRD) [PMID 15231747]; LYAR (IntAct/BioGRID) [PMID 17353931, 33961781]; MAGEB10 (IntAct/BioGRID) [PMID 28514442, 33961781].
RSL24D1 interacts with MAGEB2 (BioGRID) [PMID 33961781]; MAK16 (IntAct/BioGRID) [PMID 28514442, 33961781]; MAPK8 (BioGRID) [PMID 36736316]; MAX (BIND) [PMID 12808131]; MCPH1 (BioGRID) [PMID 29150431]; MEN1 (BioGRID) [PMID 35850772]; MKI67 (IntAct/BioGRID) [PMID 26949251]; MRTO4 (BioGRID) [PMID 21048991]; MYBBP1A (BioGRID) [PMID 33961781]; MYC (BIND/BioGRID) [PMID 12808131, 35013218]; MYCN (BioGRID) [PMID 35013218]; NEIL1 (BioGRID) [PMID 33961781]; NPM1 (BioGRID) [PMID 26186194, 33961781]; NPM3 (BioGRID) [PMID 33961781]; NR2C2 (BioGRID) [PMID 30463901]; NSA2 (BioGRID) [PMID 26186194]; PEA15 (BioGRID) [PMID 24710276]; PNMA8A (BioGRID) [PMID 33961781]; PPAN (IntAct/BioGRID) [PMID 28514442, 33961781]; PRKRA (BioGRID) [PMID 33961781]; PRR11 (IntAct/BioGRID) [PMID 26186194, 28514442]; PURG (BioGRID) [PMID 33961781]; RARA (BioGRID) [PMID 26186194, 33961781]; RASGRF2 (IntAct/BioGRID) [PMID 32203420]; RBM28 (BioGRID) [PMID 33961781].
RSL24D1 interacts with RBM4B (BioGRID) [PMID 26186194, 33961781]; RECQL4 (BioGRID) [PMID 29229926]; RNF113A (BioGRID) [PMID 35819319]; RNF151 (BioGRID) [PMID 33961781]; RPL10 (BioGRID) [PMID 33961781]; RPL11 (BioGRID) [PMID 33961781]; RPL13 (BioGRID) [PMID 33961781]; RPL13A (BioGRID) [PMID 33961781]; RPL14 (BioGRID) [PMID 33961781]; RPL15 (BioGRID) [PMID 33961781]; RPL19 (BioGRID) [PMID 33961781]; RPL23A (BioGRID) [PMID 33961781]; RPL28 (BioGRID) [PMID 33961781]; RPL3 (BioGRID) [PMID 33961781]; RPL30 (IntAct/BioGRID) [PMID 28514442]; RPL31 (BioGRID) [PMID 33961781]; RPL35 (BioGRID) [PMID 33961781]; RPL36 (BioGRID) [PMID 33961781]; RPL37A (IntAct/BioGRID) [PMID 28514442]; RPL4 (BioGRID) [PMID 33961781]; RPL7A (BioGRID) [PMID 33961781]; RPL7L1 (BioGRID) [PMID 33961781]; RPL8 (BioGRID) [PMID 33961781]; RPLP0 (BioGRID) [PMID 33961781]; RPS10 (BioGRID) [PMID 33961781].
RSL24D1 interacts with RPS6 (IntAct/BioGRID) [PMID 29568061]; RPS8 (BioGRID) [PMID 33961781]; RRP8 (IntAct/BioGRID) [PMID 28514442]; SNIP1 (BioGRID) [PMID 30404004]; SRSF1 (BioGRID) [PMID 33961781]; SRSF5 (BioGRID) [PMID 33961781]; SRSF6 (BioGRID) [PMID 33961781]; SURF6 (BioGRID) [PMID 33961781]; TAF1 (BIND) [PMID 12808131]; TRIM28 (BioGRID) [PMID 29955894]; WDR46 (BioGRID) [PMID 28514442, 33961781]; ZC3H10 (BioGRID) [PMID 33961781]; ZC3H3 (BioGRID) [PMID 33961781]; ZNF346 (BioGRID) [PMID 33961781]; ZNF467 (BioGRID) [PMID 33961781]; ZNF524 (BioGRID) [PMID 33961781]; ZNF574 (BioGRID) [PMID 33961781]; ZNF668 (BioGRID) [PMID 33961781]; ZSWIM7 (IntAct) [PMID 31665741].
RSL24D1 is in a complex with DICER1 (CORUM) [PMID 17507929]; EIF6 (CORUM) [PMID 17507929]; MOV10 (CORUM) [PMID 17507929]; RPL10A (CORUM) [PMID 17507929]; RPL11 (CORUM) [PMID 17507929]; RPL12 (CORUM) [PMID 17507929]; RPL13 (CORUM) [PMID 17507929]; RPL14 (CORUM) [PMID 17507929]; RPL15 (CORUM) [PMID 17507929]; RPL18A (CORUM) [PMID 17507929]; RPL19 (CORUM) [PMID 17507929]; RPL21 (CORUM) [PMID 17507929]; RPL27 (CORUM) [PMID 17507929]; RPL28 (CORUM) [PMID 17507929]; RPL30 (CORUM) [PMID 17507929]; RPL32 (CORUM) [PMID 17507929]; RPL34 (CORUM) [PMID 17507929]; RPL35A (CORUM) [PMID 17507929]; RPL36 (CORUM) [PMID 17507929]; RPL37A (CORUM) [PMID 17507929]; RPL7 (CORUM) [PMID 17507929]; RPL7A (CORUM) [PMID 17507929]; RPLP1 (CORUM) [PMID 17507929]; RPLP2 (CORUM) [PMID 17507929].